leptin system pathway
Mus musculus, Rat Genome Database Pathway Ontology annotations

Leptin acts on two populations of hypothalamic neurons that express orexigenic (feeding inducing) and anorexigenic genes, respectively. Leptin reduces the expression of genes from the former and enhances the expression of genes from the latter neurons. The leptin mediated response acts primarily via Jak-dependent activation of STAT.

Identifier: PW:0000363
Parent terms: is a peptide and protein hormone signaling pathway; part of energy homeostasis pathway
Child terms with annotated genes: altered leptin system pathway (3)
Evidence codes: IDA direct assay; ISO sequence orthology; TAS traceable author statement

Genes annotated directly (10):
- Lep (leptin): TAS PMID:17010638
- Stat3 (signal transducer and activator of transcription 3): ISO PMID:17010638; ISO PMID:17229951
- Sh2b1 (SH2B adaptor protein 1): IDA PMID:15316008
- Ptpn11 (protein tyrosine phosphatase, non-receptor type 11): ISO PMID:17872473
- Ptpn1 (protein tyrosine phosphatase, non-receptor type 1): ISO PMID:15821101
- Socs3 (suppressor of cytokine signaling 3): TAS PMID:17010638
- Irs2 (insulin receptor substrate 2): IDA PMID:15316008
- Irs1 (insulin receptor substrate 1): IDA PMID:15316008
- Lepr (leptin receptor): TAS PMID:17010638; ISO PMID:17229951
- Jak2 (Janus kinase 2): IDA PMID:15316008; ISO PMID:17010638

Further genes annotated to more specific terms (1):
- Insr (insulin receptor)
